Acetyl-Coa Carboxylase Deficiency
Homo sapiens, Rat Genome Database disease ontology annotations

Identifier: DOID:9000701
Synonyms: ACACAD; ACACA Deficiency; ACACA-RELATED CONDITION; ACC1 Deficiency; ACETYL-COA: CARBOXYLASE DEFICIENCY; acetyl-CoA carboxylase-alpha deficiency
Parent terms: is a lipid metabolism disorder
Evidence codes: EXP inferred from experiment; IAGP association of genotype and phenotype

Genes annotated directly (1):
- ACACA (acetyl-CoA carboxylase alpha): EXP from CTD; IAGP from ClinVar; IAGP from OMIM; 2 more
